positive regulation of coagulation
Bos taurus, Gene Ontology annotations

Any process that activates or increases the frequency, rate or extent of coagulation.

Identifier: GO:0050820
Synonyms: positive regulation of clotting; up regulation of coagulation; up-regulation of coagulation; upregulation of coagulation
Parent terms: is a regulation of coagulation; is a positive regulation of multicellular organismal process
Regulates: positively regulates coagulation
Child terms with annotated genes: positive regulation of blood coagulation (13)
Aspect: biological process
Evidence codes: IBA biological aspect of ancestor; IEA electronic annotation

Genes annotated directly (3):
- ANGPT1 (angiopoietin 1): involved in, IEA
- SERPINE1 (serpin family E member 1): involved in, IBA
- SERPINF2 (serpin family F member 2): involved in, IBA

Further genes annotated to more specific terms (12):
- HRG (histidine rich glycoprotein)
- F2 (coagulation factor II, thrombin)
- THBS1 (thrombospondin 1)
- ENPP4 (ectonucleotide pyrophosphatase/phosphodiesterase 4)
- HPSE (heparanase)
- NFE2L2 (NFE2 like bZIP transcription factor 2)
- F12 (coagulation factor XII)
- PRDX2 (peroxiredoxin 2)
- ST3GAL4 (ST3 beta-galactoside alpha-2,3-sialyltransferase 4)
- APOH (apolipoprotein H)
- EMILIN2 (elastin microfibril interfacer 2)
- F2R (coagulation factor II thrombin receptor)
